rRNA methylation
Candida albicans SC5314, Gene Ontology annotations

The posttranscriptional addition of methyl groups to specific residues in an rRNA molecule.

Identifier: GO:0031167
Parent terms: is a rRNA modification; is a RNA methylation
Child terms with annotated genes: rRNA base methylation (5)
Aspect: biological process
Evidence codes: IBA biological aspect of ancestor; IEA electronic annotation; ISS sequence or structural similarity

Genes annotated directly (2):
- CAALFM_C204820WA (uncharacterized protein): acts upstream of or within, IEA
- SNR52 (ncRNA): acts upstream of or within, ISS PMID:16600899

Genes annotated directly: involved in, IBA (5):
NOP1, CAALFM_C602250WA, CAALFM_CR10260WA, DIM1, SPB1

Further genes annotated to more specific terms (5):
- BUD23 (18S rRNA (guanine1575-N7)-methyltransferase)
- CAALFM_C305860CA (25S rRNA (uracil2634-N3)-methyltransferase)
- CAALFM_CR02030CA (rRNA (cytosine-C5-)-methyltransferase)
- CAALFM_CR04170WA (rRNA (cytosine-C5-)-methyltransferase)
- NEP1 (18S rRNA pseudouridine methyltransferase)
